# ligand-gated channel activity

Organism: Caenorhabditis elegans
Source: Gene Ontology annotations
Aspect: molecular function
Evidence codes: ISS sequence or structural similarity

Enables the transmembrane transfer of a solute by a channel that opens when a specific ligand has been bound by the channel complex or one of its constituent parts.

Genes annotated directly (1):
- best-1 (Bestrophin homolog 1): enables, ISS

Further genes annotated to more specific terms (160):
acc-1 acc-2 acc-3 acc-4 acd-1 acd-2 acd-3 acd-4 acd-5 acr-10 acr-11 acr-14 acr-15 acr-16 acr-17 acr-18 acr-19 acr-2 acr-20 acr-21 acr-23 acr-24 acr-25 acr-3 acr-5
acr-6 acr-7 acr-8 acr-9 asic-1 asic-2 avr-14 avr-15 che-6 cng-1 cng-2 cng-3 cup-4 deg-1 deg-3 degt-1 del-1 del-10 del-3 del-4 del-5 del-6 del-7 del-8 del-9
delm-1 delm-2 des-2 eat-2 egas-1 egas-2 egas-3 egas-4 exp-1 exp-2 flr-1 gab-1 glc-1 glc-2 glc-4 glr-1 glr-2 glr-3 glr-4 glr-5 glr-6 glr-7 glr-8 irk-1 irk-2
irk-3 itr-1 kcnl-1 kcnl-2 kcnl-3 kcnl-4 lev-1 lev-8 lgc-1 lgc-10 lgc-11 lgc-12 lgc-13 lgc-14 lgc-15 lgc-16 lgc-17 lgc-18 lgc-19 lgc-20 lgc-21 lgc-22 lgc-23 lgc-24 lgc-25
lgc-26 lgc-27 lgc-28 lgc-29 lgc-30 lgc-31 lgc-32 lgc-33 lgc-34 lgc-35 lgc-36 lgc-37 lgc-38 lgc-39 lgc-4 lgc-40 lgc-41 lgc-42 lgc-43 lgc-44 lgc-45 lgc-46 lgc-47 lgc-48 lgc-49
lgc-5 lgc-50 lgc-51 lgc-52 lgc-53 lgc-54 lgc-55 lgc-56 lgc-57 lgc-58 lgc-6 lgc-7 lgc-8 lgc-9 M03F8.6 mec-10 mec-4 mod-1 nmr-2 pbo-5 pbo-6 slo-1 slo-2 T25F10.4 tax-2
tax-4 ttyh-1 unc-103 unc-105 unc-29 unc-38 unc-63 unc-68 unc-8 ZK867.2

Identifier: GO:0022834
Parent terms: is a gated channel activity
Child terms with annotated genes: ligand-gated monoatomic ion channel activity (161); transmitter-gated channel activity (48); monoatomic ion-gated channel activity (6); intracellularly calcium-gated channel activity (2)
